GOBP_ACTIVATION_OF_MEMBRANE_ATTACK_COMPLEX
Mus musculus, MSigDB 2026.2.Mm, GO biological process

activation of membrane attack complex

Exact source: GO:0001905

Members (16):
- Masp2 (MBL associated serine protease 2)
- Masp1 (MBL associated serine protease 1)
- Gzmk (granzyme K)
- Cfb (complement factor B)
- C1ra (complement component 1, r subcomponent A)
- Cd59b (CD59b antigen)
- C1s2 (complement component 1, s subcomponent 2)
- C6 (complement component 6)
- Clu (clusterin)
- Mbl2 (mannose-binding lectin (protein C) 2)
- C2 (complement C2)
- Cfh (complement component factor h)
- Cd59a (CD59a antigen)
- C1rb (complement component 1, r subcomponent B)
- C3 (complement component 3)
- C1s1 (complement component 1, s subcomponent 1)
